Organism: Homo sapiens
Source: miEAA, GO Annotations indirect mature

microRNAs (62):
- hsa-miR-6132
- hsa-miR-210-3p
- hsa-miR-6762-3p
- hsa-miR-6777-3p
- hsa-miR-6842-3p
- hsa-miR-1976
- hsa-miR-128-1-5p
- hsa-miR-4723-5p
- hsa-miR-128-3p
- hsa-miR-5698
- hsa-miR-6731-5p
- hsa-miR-885-5p
- hsa-miR-1226-3p
- hsa-let-7c-3p
- hsa-miR-21-5p
- hsa-miR-4738-5p
- hsa-let-7b-5p
- hsa-miR-6845-3p
- hsa-miR-7111-5p
- hsa-miR-3189-5p
- hsa-miR-137-3p
- hsa-miR-421
- hsa-miR-4760-3p
- hsa-miR-4632-3p
- hsa-miR-206
- hsa-miR-6843-3p
- hsa-miR-183-5p
- hsa-miR-6870-5p
- hsa-miR-128-2-5p
- hsa-miR-136-5p
- hsa-miR-8073
- hsa-miR-604
- hsa-miR-664a-3p
- hsa-miR-30d-3p
- hsa-miR-181d-3p
- hsa-miR-3175
- hsa-miR-18a-3p
- hsa-miR-6895-3p
- hsa-miR-6836-5p
- hsa-miR-30a-3p
- hsa-miR-6499-5p
- hsa-miR-4666b
- hsa-miR-6887-5p
- hsa-miR-6722-3p
- hsa-miR-6781-5p
- hsa-miR-6848-3p
- hsa-miR-4276
- hsa-miR-1909-3p
- hsa-miR-30b-5p
- hsa-miR-369-3p
- hsa-miR-6733-3p
- hsa-miR-335-5p
- hsa-miR-4302
- hsa-miR-6795-5p
- hsa-let-7a-5p
- hsa-miR-30e-3p
- hsa-miR-558
- hsa-miR-22-3p
- hsa-miR-3936
- hsa-miR-647
- hsa-miR-8085
- hsa-miR-221-5p

microRNA set: forelimb morphogenesis (GO:0035136)
